GOBP_OUTFLOW_TRACT_SEPTUM_MORPHOGENESIS
Homo sapiens, MSigDB 2026.2.Hs, GO biological process

outflow tract septum morphogenesis

Exact source: GO:0003148

Members (23):
BMP4, BMPR1A, ENG, FGF8, FGFR2, GATA6, ISL1, LRP2, NKX2-5, NRP1, NRP2, PARVA, ROBO1, ROBO2, SEMA3C, SMAD4, SMAD6, TBX1, TBX2, TBX20, TGFB2, TGFBR2, ZFPM2
